# Endothelial cells, Testicle

Organism: Macaca fascicularis
Source: singleCellBase
Tissue: Testicle

Markers, PMID 32795394 (1):
VWF

Papers: Single-Cell RNA Sequencing of the Cynomolgus Macaque Testis Reveals Conserved Transcriptional Profiles during Mammalian Spermatogenesis
